# immunodeficiency 44

Organism: Caenorhabditis elegans
Source: Alliance of Genome Resources disease annotations
Evidence codes: IEA electronic annotation

A primary immunodeficiency disease characterized by increased susceptibility to viral infections and adverse multisystemic reaction to vaccination with apparent defects in mitochondrial fission and fusion that has material basis in homozygous or compound heterozygous mutation in the STAT2 gene on chromosome 12q13.3.

Associated genes (1):
- sta-1 (Signal transducer and activator of transcription 1): implicated via orthology, IEA based on STAT2 (Hsa)

Identifier: DOID:0111975
Synonyms: IMD44; PRIMARY IMMUNODEFICIENCY WITH POST-MEASLES-MUMPS-RUBELLA VACCINE VIRAL INFECTION
Parent terms: is a autosomal recessive disease; is a primary immunodeficiency disease
